Organism: Xenopus laevis
Source: Alliance of Genome Resources disease annotations
Evidence codes: IEA electronic annotation

Associated genes (5):
- iscu.L (iron-sulfur cluster assembly enzyme L homeolog): implicated via orthology, IEA based on ISCU (Hsa)
- iscu.S (iron-sulfur cluster assembly enzyme S homeolog): implicated via orthology, IEA based on ISCU (Hsa)
- pnpla8.L (patatin like phospholipase domain containing 8 L homeolog): implicated via orthology, IEA based on PNPLA8 (Hsa)
- pygl.L (phosphorylase, glycogen, liver L homeolog): implicated via orthology, IEA based on PYGL (Hsa)
- pygl.S (phosphorylase, glycogen, liver S homeolog): implicated via orthology, IEA based on PYGL (Hsa)

Further genes annotated to more specific terms (10):
- dld.S (dihydrolipoamide dehydrogenase S homeolog)
- tsfm.S (Ts translation elongation factor, mitochondrial S homeolog)
- tsfm.L (Ts translation elongation factor, mitochondrial L homeolog)
- bcs1l.L (BCS1 homolog, ubiquinol-cytochrome c reductase complex chaperone L homeolog)
- mpc1.S (mitochondrial pyruvate carrier 1 S homeolog)
- suclg1.S (succinate-CoA ligase, alpha subunit S homeolog)
- mrps16.L (mitochondrial ribosomal protein S16 L homeolog)
- suclg1.L (succinate-CoA ligase, alpha subunit L homeolog)
- dld.L (dihydrolipoamide dehydrogenase L homeolog)
- mpc1.L (mitochondrial pyruvate carrier 1 L homeolog)

Disease: lactic acidosis
A metabolic acidosis characterized by buildup of lactate.
Identifier: DOID:3650
Parent terms: is a metabolic acidosis
Child terms with annotated genes: mitochondrial DNA depletion syndrome 9 (2); mitochondrial pyruvate carrier deficiency (2); GRACILE syndrome (1); combined oxidative phosphorylation deficiency 2 (1); combined oxidative phosphorylation deficiency 3 (2); Congenital Infantile Lactic Acidosis (2)
